# abnormal olfactory gland morphology

Organism: Mus musculus (genes given as human orthologs)
Source: Harmonizome dataset MPO Gene-Phenotype Associations
Set type: phenotype
Association: gene-phenotype associations from phenotyping studies of knockout mice
Measurement: association by various assays depending on phenotype

any structural anomaly of the Bowman's glands (aka glands of Bowman, olfactory glands), situated in the olfactory mucosa, beneath the olfactory epithelium, in the lamina propria, a connective tissue also containing fibroblasts, blood vessels, and bundles of fine axons from the olfactory neurons; Bowman's glands consists of an acinus in the lamina propria and a secretory duct going out through the olfactory epithelium (Mammalian Phenotype Ontology, MP_0012067)

Genes (1):
TP63

Link: http://www.informatics.jax.org/searches/Phat.cgi?id=MP:0012067
